Organism: Homo sapiens
Source: Harmonizome dataset Pathway Commons Protein-Protein Interactions
Set type: interacting protein
Association: protein-protein associations from low-throughput or high-throughput protein-protein interaction data
Measurement: association by data aggregation

Genes (134):
- POLR1C (RNA polymerase I and III subunit C)
- RHOQ (ras homolog family member Q)
- XRCC6 (X-ray repair cross complementing 6)
- RPS13 (ribosomal protein S13)
- DHX30 (DExH-box helicase 30)
- RHOH (ras homolog family member H)
- PHB2 (prohibitin 2)
- LAS1L (LAS1 like ribosome biogenesis factor)
- RPLP0 (ribosomal protein lateral stalk subunit P0)
- RAC1 (Rac family small GTPase 1)
- RPL21 (ribosomal protein L21)
- ZNF326 (zinc finger protein 326)
- RPL7 (ribosomal protein L7)
- RPL13 (ribosomal protein L13)
- SLC25A3 (solute carrier family 25 member 3)
- ILF2 (interleukin enhancer binding factor 2)
- UBA52 (ubiquitin A-52 residue ribosomal protein fusion product 1)
- RSL1D1 (ribosomal L1 domain containing 1)
- RHOF (ras homolog family member F, filopodia associated)
- ILF3 (interleukin enhancer binding factor 3)
- DDX50 (DExD-box helicase 50)
- IGF2BP3 (insulin like growth factor 2 mRNA binding protein 3)
- PHB1 (prohibitin 1)
- RPL28 (ribosomal protein L28)
- RPS26 (ribosomal protein S26)
- RPL10 (ribosomal protein L10)
- RPL11 (ribosomal protein L11)
- RPL13A (ribosomal protein L13a)
- PABPC3 (poly(A) binding protein cytoplasmic 3)
- DHX36 (DEAH-box helicase 36)
- DICER1 (dicer 1, ribonuclease III)
- PCBP2 (poly(rC) binding protein 2)
- RPL12 (ribosomal protein L12)
- RPL29 (ribosomal protein L29)
- RHOC (ras homolog family member C)
- SYNCRIP (synaptotagmin binding cytoplasmic RNA interacting protein)
- RHOU (ras homolog family member U)
- DIMT1 (DIM1 rRNA methyltransferase and ribosome maturation factor)
- MYBBP1A (MYB binding protein 1a)
- RPS6 (ribosomal protein S6)
- TCP1 (t-complex 1)
- GEMIN2 (gem nuclear organelle associated protein 2)
- DDX47 (DEAD-box helicase 47)
- RPL7A (ribosomal protein L7a)
- RHOB (ras homolog family member B)
- CDC42 (cell division cycle 42)
- SF3B3 (splicing factor 3b subunit 3)
- RPL27A (ribosomal protein L27a)
- MOV10 (Mov10 RNA helicase)
- RPS3A (ribosomal protein S3A)
- RPL14 (ribosomal protein L14)
- PELP1 (proline, glutamate and leucine rich protein 1)
- HNRNPU (heterogeneous nuclear ribonucleoprotein U)
- RPS7 (ribosomal protein S7)
- RAC2 (Rac family small GTPase 2)
- RPL8 (ribosomal protein L8)
- EBNA1BP2 (EBNA1 binding protein 2)
- COPA (coat protein complex I subunit alpha)
- SF3B1 (splicing factor 3b subunit 1)
- SLC25A5 (solute carrier family 25 member 5)
- RPL4 (ribosomal protein L4)
- NOP56 (NOP56 ribonucleoprotein)
- RPL15 (ribosomal protein L15)
- RPL6 (ribosomal protein L6)
- PAK1IP1 (PAK1 interacting protein 1)
- ELAVL1 (ELAV like RNA binding protein 1)
- GEMIN4 (gem nuclear organelle associated protein 4)
- NPM1 (nucleophosmin 1)
- DLX4 (distal-less homeobox 4)
- FXR2 (FMR1 autosomal homolog 2)
- DHX9 (DExH-box helicase 9)
- RHOBTB1 (Rho related BTB domain containing 1)
- WDR18 (WD repeat domain 18)
- MATR3 (matrin 3)
- TEX10 (testis expressed 10)
- GTF3C4 (general transcription factor IIIC subunit 4)
- YAE1 (YAE1 maturation factor of ABCE1)
- EIF4A3 (eukaryotic translation initiation factor 4A3)
- RHOBTB2 (Rho related BTB domain containing 2)
- UBC (ubiquitin C)
- RPL26 (ribosomal protein L26)
- FLG2 (filaggrin 2)
- RPL35 (ribosomal protein L35)
- RHOT1 (ras homolog family member T1)
- RPL37A (ribosomal protein L37a)
- GNB1 (G protein subunit beta 1)
- SNRNP200 (small nuclear ribonucleoprotein U5 subunit 200)
- HNRNPL (heterogeneous nuclear ribonucleoprotein L)
- RPL18 (ribosomal protein L18)
- HSP90AB1 (heat shock protein 90 alpha family class B member 1)
- NTRK3 (neurotrophic receptor tyrosine kinase 3)
- RABAC1 (Rab acceptor 1)
- RHOA (ras homolog family member A)
- POLR1A (RNA polymerase I subunit A)
- RPS4X (ribosomal protein S4 X-linked)
- RPL23 (ribosomal protein L23)
- IGF2BP1 (insulin like growth factor 2 mRNA binding protein 1)
- NAT10 (N-acetyltransferase 10)
- RPL17 (ribosomal protein L17)
- RHOV (ras homolog family member V)
- RAC3 (Rac family small GTPase 3)
- RPS2 (ribosomal protein S2)
- RHOT2 (ras homolog family member T2)
- RHOJ (ras homolog family member J)
- DDX39A (DExD-box helicase 39A)
- RHOG (ras homolog family member G)
- IMMT (inner membrane mitochondrial protein)
- AGO1 (argonaute RISC component 1)
- PABPC1 (poly(A) binding protein cytoplasmic 1)
- RPS5 (ribosomal protein S5)
- FMR1 (fragile X messenger ribonucleoprotein 1)
- RHOD (ras homolog family member D)
- HNRNPC (heterogeneous nuclear ribonucleoprotein C)
- ATAD3B (ATPase family AAA domain containing 3B)
- GNL3 (G protein nucleolar 3)
- DDX18 (DEAD-box helicase 18)
- RPS9 (ribosomal protein S9)
- EPRS1 (glutamyl-prolyl-tRNA synthetase 1)
- EEF1A1 (eukaryotic translation elongation factor 1 alpha 1)
- AIMP2 (aminoacyl tRNA synthetase complex interacting multifunctional protein 2)
- RPS15A (ribosomal protein S15a)
- GTF3C1 (general transcription factor IIIC subunit 1)
- RPL18A (ribosomal protein L18a)
- NUCLEOLIN (nucleolin multifunctional protein)
- SART3 (spliceosome associated factor 3, U4/U6 recycling protein)
- SMAD2 (SMAD family member 2)
- RPL23A (ribosomal protein L23a)
- RPL19 (ribosomal protein L19)
- TBL2 (transducin beta like 2)
- SYNE1 (spectrin repeat containing nuclear envelope protein 1)
- RPL24 (ribosomal protein L24)
- NTF3 (neurotrophin 3)
- UPF1 (UPF1 RNA helicase and ATPase)
- RPS3 (ribosomal protein S3)

Gene set: MCF2L
MCF.2 cell line derived transforming sequence-like.  (NCBI Entrez Gene Database, 23263)
Link: http://www.ncbi.nlm.nih.gov/gene/23263
